Term: odontoblast
Species: Homo sapiens
Database: TISSUES (Jensen lab), knowledge channel; confidence from 1 to 5
Description: Any of the elongated radially arranged cells on the surface of the dental pulp that secrete dentin.
Identifier: BTO:0001769
Parent terms: part of dental pulp
Aspect: BrendaTissueOBO

Genes annotated directly (2):
- FNDC3A (fibronectin type III domain containing 3A): confidence 4, UniProtKB-RC
- MMP20 (matrix metallopeptidase 20): confidence 4, UniProtKB-RC
